# cfa-miR-8877

Organism: Canis lupus familiaris
Source: miRDB v6.0
Method: targets predicted by MirTarget, scored from 50 to 100; a score above 80 is most likely real

Predicted targets, score 80 to 90 (21):
NR2F2, BIVM, LYST, TOMM70, GOLPH3L, CLYBL, AUTS2, LRRC4C, NUDT13, SRI, SYBU, SEPTIN7, PTPN9, KCNS2, TMEM65, ARL2BP, GYPC, TAOK1, KCNQ3, LIN7C, GLRB

Predicted targets, score 90 to 100 (13):
ARMC10, ATP2B3, COPG1, GPATCH2L, GTF2A2, ITSN1, KCNV2, LIMK2, PCMT1, RAP2C, SEH1L, SNRPC, UBE2W

Transcript models since retired from RefSeq, score 80 or more (48):
- XM_014109749
- XM_532310
- XM_014121149
- XM_014110125
- XM_014118252
- XM_014112886
- XM_005618931
- XM_005641191
- XM_005627912
- XM_014110036
- XM_532701
- XM_005625450
- XM_014106366
- XM_014115752
- XM_014119884
- XM_005627439
- XM_014107430
- XM_535893
- XM_014113449
- XM_844427
- XM_005627910
- XM_005627911
- XM_014121147
- XM_005627437
- XM_003435479
- XM_005627438
- XM_005615667
- XM_014119885
- XM_536337
- XM_014118493
- XM_005625451
- XM_014109748
- XM_014119883
- XM_005617524
- XM_005627436
- XM_005619829
- XM_005631100
- XM_014119734
- XM_005641817
- XM_005638880
- XM_005618318
- XM_014120711
- XM_014114456
- XM_005631099
- XM_014121148
- XM_005631101
- XM_014119882
- XM_014111713
